# bronchiectasis 3

Organism: Mus musculus
Source: Alliance of Genome Resources disease annotations
Evidence codes: IEA electronic annotation

A bronchiectasis that has material basis in mutation in the gene encoding the gamma subunit of the epithelial sodium channel.

Associated genes (1):
- Scnn1g (sodium channel, nonvoltage-gated 1 gamma): implicated via orthology, IEA based on SCNN1G (Hsa)

Identifier: DOID:0080528
Synonyms: BESC3; bronchiectasis with or without elevated sweat chloride 3
Parent terms: is a autosomal dominant disease; is a bronchiectasis
